Organism: Danio rerio
Source: Gene Ontology annotations
Aspect: biological process
Evidence codes: IBA biological aspect of ancestor; IEA electronic annotation

Genes annotated directly (2):
- gatc (glutamyl-tRNA amidotransferase subunit C): involved in, IBA; IEA
- qrsl1 (glutaminyl-tRNA amidotransferase subunit QRSL1): involved in, IBA; IEA

GO term: glutaminyl-tRNAGln biosynthesis via transamidation
A tRNA aminoacylation process in which glutaminyl-tRNAGln is formed by a tRNA-dependent two-step pathway. In the first step a non-discriminating glutamyl-tRNAGlx synthetase generates the misacylated L-glutamyl-tRNAGln species, and in the second step it is amidated to the correctly charged L-glutaminyl-tRNAGln by a glutamyl-tRNAGln amidotransferase.
Identifier: GO:0070681
Parent terms: is a tRNA aminoacylation
